# elevated alpha-fetoprotein

Organism: Homo sapiens
Source: Harmonizome dataset HPO Gene-Disease Associations
Set type: phenotype
Association: gene-phenotype associations by mapping disease genes to disease phenotypes
Measurement: association by data aggregation

An increased concentration of alpha-fetoprotein. (Human Phenotype Ontology, HP_0006254)

Genes (7):
ATM, ITGA6, FAH, ITGB4, OCRL, MKS1, SETX

Link: http://compbio.charite.de/hpoweb/showterm?id=HP:0006254
